Organism: Mus musculus
Source: miEAA, NPInter mature

microRNAs (1):
- mmu-miR-5129-3p

microRNA set: NONMMUG028802
